Organism: Homo sapiens
Source: Harmonizome dataset GeneSigDB Published Gene Signatures
Set type: PubMedID
Association: gene-PubMedID associations by PubMedID of publication reporting gene signature
Measurement: association by data aggregation

Genes (1071):
A2M, ABCC8, ABCE1, ABL1, ACADM, ACE, ACHE, ACO2, ACOX1, ACTA1, ACTB, ACTG1, ACTN3, ACVR1, ACVR1B, ADA2, ADAM23, ADAP2, ADCY8, ADCYAP1, ADD2, ADD3, ADGRA3, ADGRG2, ADRA1A,
ADRA2A, ADRB1, ADRB3, AKAP1, AKAP8, AKR1A1, ALDH2, ALOX15, ALPL, ALX3, ALX4, AMD1, AMPD2, AMPD3, ANAPC5, ANOS1, AP1M2, AP4M1, APC, APP, AQP5, ARAP1, ARF1, ARF1P1, ARF4,
ARSB, ASCL1, ASCL2, ASTN2, ATF3, ATF4, ATF7, ATM, ATOH1, ATP1A2, AVP, B3GALT4, BARX1, BARX2, BAX, BBC3, BCAT1, BCL11A, BCL11B, BCL2, BCL3, BCL6, BHLHE41, BIRC5, BLK,
BLM, BMP4, BMP7, BMPR1A, BOP1, BRCA2, BSG, BTG2, BUB1, BUB1B, BUB3, C1QBP, CA10, CA2, CA4, CACNA1B, CACNA1D, CACNA1E, CACNA1G, CACNA2D1, CALCA, CALR, CAMK2G, CAPZA2, CASP3,
CASP8, CATSPERZ, CBFB, CBLN1, CBR3, CBS, CBX5, CBX8, CCKBR, CCN2, CCNA1, CCNA2, CCNB1, CCNB2, CCND1, CCND2, CCNE1, CCNE2, CCNF, CCNG1, CCNG2, CD2, CD34, CD63, CD79B,
CD8A, CDC14B, CDC20, CDC23, CDC25A, CDC25B, CDC25C, CDC27, CDC34, CDC45, CDC6, CDH7, CDK1, CDK10, CDK11A, CDK14, CDK17, CDK2, CDK2AP1, CDK3, CDK4, CDK5R2, CDK6, CDKN1C, CDKN2C,
CDKN3, CDT1, CDX2, CDYL, CEACAM5, CEBPA, CEBPB, CEBPG, CEMIP, CENPE, CENPF, CER1, CETN1, CETN2, CETN3, CFDP1, CH25H, CHAF1A, CHAF1B, CHEK1, CHEK2, CHFR, CHRD, CHRNB1, CHST7,
CHST8, CIDEA, CIT, CITED1, CLASP1, CLASP2, CLCN5, CLCN6, CLDN6, CLEC2D, CLNS1A, CNNM1, CNTFR, CNTNAP2, COCH, COL2A1, COL4A5, COL4A6, COL8A2, COL9A2, COLEC12, COMP, COQ8A, CORO1A, CPT1A,
CRABP1, CRABP2, CRHR1, CRIPTO3, CRLF1, CRMP1, CROCCP3, CRTAC1, CRYAA, CRYBA2, CSE1L, CSTB, CTNND2, CTSC, CTSF, CUL1, CUL2, CUL3, CUL4A, CUL5, CXADR, CYP26A1, CYP27B1, DBI, DCC,
DCK, DCTN1, DCTN2, DDX11, DDX18, DDX21, DEK, DGKG, DGKI, DHFR, DIAPH2, DIO3, DKC1, DKK1, DKK2, DLG3, DLX2, DLX4, DMRT1, DNA2, DNAJA2, DNAJB6, DNAJC16, DNAJC22, DNM2,
DNMT3A, DNMT3B, DNTT, DPYSL2, DPYSL3, DR1, DRD5, DSC3, DTNA, DTYMK, DUOX1, DUOX2, DUSP12, DUSP4, DUSP6, DUT, DYNLRB1, E2F1, E2F3, E2F4, EBP, ECEL1, EED, EEF1A2, EFNA1,
EFNA3, EGFL6, EGLN3, EGR3, EGR4, EHBP1L1, EIF4E, EIF5A2, ELAPOR1, ELF4, ELF5, ELK1, EN1, EN2, ENO1, ENOSF1, ENPP2, EPAS1, EPCAM, EPHA1, EPHA5, EPHB1, EPHB3, EPRS1, ERBB2,
ERBB4, ERCC3, ETS2, ETV1, ETV4, ETV6, EZH2, F2R, FABP5P11, FAH, FASN, FBN2, FBP1, FBXO3, FBXO5, FEN1, FEZ1, FGF13, FGF2, FGF20, FGF3, FGF4, FGF5, FGF9, FGFR1,
FGFR2, FGFR4, FKBP5, FLI1, FLRT2, FOSL1, FOXB1, FOXD2, FOXD3, FOXE1, FOXF1, FOXG1, FOXJ1, FOXL2, FOXM1, FOXO1, FPGS, FRAT2, FUS, FUT4, FXR1, FZD10, FZD2, FZD5, FZD7,
FZR1, GABRA2, GABRA4, GABRA5, GABRB3, GAD1, GAD2, GAL, GALNS, GALR2, GALT, GART, GATA2, GATA3, GATA4, GATA6, GBX2, GDF3, GDNF, GFI1, GFI1B, GHR, GHSR, GJA1, GJC1,
GLA, GLDC, GNA14, GNG10, GPC4, GPC5, GPM6B, GPR12, GPR19, GPR4, GPR88, GPRC5B, GRIA2, GRIK1, GRIK3, GRM7, GSK3B, GSPT1, GSPT2, GSTP1, GTF3C2, GTSE1, GUCY1A1, GUCY2D, H2AZ1,
HAND2, HAS2, HBA1, HBA2, HBB, HBE1, HDAC2, HDAC3, HERPUD1, HES2, HESX1, HEY1, HGF, HHEX, HIF1A, HIGD2A, HIVEP1, HMBS, HMG20A, HMGA1, HMGB3, HMMR, HNRNPAB, HNRNPDL, HOXB1,
HOXB13, HOXB2, HOXB3, HOXB6, HOXB7, HOXB8, HOXC11, HOXC4, HOXC5, HOXC6, HOXC8, HOXD1, HOXD12, HOXD13, HOXD3, HOXD4, HOXD9, HPCAL4, HRK, HS3ST3B1, HSD11B2, HSF1, HSF4, HSPA4, HSPA6,
HSPD1, HTATIP2, HTR1A, HTR2C, HTR7, ICAM1, ICAM5, ICMT, ID3, ID4, IDO1, IFI16, IFITM1, IFRD2, IGF2-AS, IGHMBP2, IL11RA, IL1RAPL2, IL7, ILF2, ILF3, IMPA2, INA, INCENP, INHBA,
INSR, INSRR, IQCK, IRF1, IRF2, IRF3, IRX4, IRX5, ISG20, ISL1, ITFG2, ITGA4, ITGB1, ITPKA, ITPR3, JPT1, JUN, JUNB, JUP, KATNA1, KATNB1, KCNA1, KCNA3, KCNAB1, KCNC4,
KCND3, KCNH1, KCNK12, KCNK13, KCNK2, KCNMA1, KCNN2, KCNQ3, KCNS3, KDR, KIF4A, KIF5C, KL, KLF1, KLF4, KLF5, KLKB1, KPNA2, KRT8P17, LAMA4, LARGE1, LATS1, LBR, LBX1, LCK,
LGALS3, LGALS8, LHPP, LHX2, LHX5, LHX6, LIG1, LIG3, LIG4, LMNA, LMNB2, LMO4, LMX1B, LONP1, LPAR4, LPL, LRAT, LRIG1, LRP2, LRP8, LTBP2, LTK, LYPLA1, M6PR, MAB21L1,
MAB21L2, MAD1L1, MAD2L1, MAFB, MAFG, MAGEA3, MAL, MAN2A1, MAN2A2, MAN2C1, MAP3K11, MAP7, MAPK4, MAPRE1, MAPRE2, MAPRE3, MAPT, MARS1, MAT2A, MCM2, MCM3, MCM3AP, MCM4, MCM5, MCM6,
MCM7, MDFI, MDM2, MED14, MELTF, MET, MFGE8, MICB, MIS18A, MLLT10, MLLT3, MPHOSPH6, MPHOSPH9, MPO, MRE11, MRS2, MSC, MSH2, MSH6, MSL3, MSN, MST1, MSX1, MTHFD1, MTHFD2,
MTHFR, MTM1, MUC1, MYB, MYBBP1A, MYBL1, MYBL2, MYC, MYF6, MYOD1, NAALAD2, NAE1, NAP1L1, NASP, NAXD, NCAM1, NEAT1, NEBL, NEFL, NEK1, NEK2, NEK3, NELL1, NEUROD1, NEUROD2,
NEUROG1, NEUROG2, NEUROG3, NFATC1, NFE2L3, NFIB, NFIC, NFIL3, NFIX, NFKBIE, NFYB, NHERF2, NIT1, NME1-NME2, NMI, NMU, NOL4, NOLC1, NOP16, NOP2, NOTCH4, NPAS1, NPM1, NPM3, NPR3,
NPTX1, NPY1R, NR1D1, NR2F2, NR4A3, NRG1, NRG2, NSD2, NT5M, NTHL1, NTN1, NTN3, NTRK1, NTRK2, NTS, NUDC, NUDT1, NUMA1, NUP107, NUP98, OAZ2, OCA2, OGA, OIP5, OLFM1,
OLIG2, ONECUT1, ONECUT2, OPRD1, ORC1, ORC2, ORC3, ORC4, ORC5, ORC6, OXSR1, PABPC1, PAFAH1B1, PAK1, PAM, PAPPA, PARG, PAX2, PAX3, PAX6, PAX7, PAX8, PAX9, PCDH1, PCDH17,
PCDH8, PCNA, PDCD1, PDCD2, PDCL, PDE4DIP, PDGFRA, PDHA1, PDHX, PDK1, PENK, PER1, PEX3, PFAS, PGM5, PGR, PHB1, PIK3CB, PIM2, PIP5K1B, PIPOX, PIR, PITX1, PITX2, PITX3,
PKNOX2, PKP1, PLA2G4A, PLAGL2, PLCB3, PLEC, PLPP1, PLXNA2, PMAIP1, PMF1, PMP22, PNN, PODXL, POLA2, POLB, POLD1, POLD2, POLD4, POLE, POLE2, POLE3, POLH, POLI, POLL, POLM,
POLQ, POLRMT, POU3F1, POU3F4, POU4F1, POU4F2, POU4F3, POU5F1B, PPID, PPM1B, PPM1D, PPP1R7, PPP2R1B, PPP3CA, PPP5C, PPP6C, PRC1, PRDM12, PRDM14, PRIM1, PRKCE, PRKG1, PRKX, PRM1, PRM2,
PRMT3, PRPS1, PRTN3, PSEN2, PSG9, PSIP1, PSMA3, PSMB1, PTEN, PTGDR, PTGER2, PTGER3, PTGER4, PTGFR, PTHLH, PTMA, PTMAP1, PTMAP3, PTMS, PTPN2, PTPRT, PTPRU, PTPRZ1, PTTG1, PURA,
PUS1, PYY, QDPR, RAB3B, RAB5A, RAB6A, RAD17, RAD21, RAD51, RAD54B, RAN, RARB, RARRES2, RASGRF1, RB1, RBBP4, RBBP7, RBBP8, RBM14, RBM3, RBM4, RBMS1, RBP4, RELB, REPS2,
REST, REV3L, RFC2, RFC3, RFC4, RFC5, RGS10, RGS14, RGS2, RGS20, RIMS2, RLIM, RNF24, RO60, ROBO1, ROR1, RPA3, RPL14, RPL19, RPL22, RPL27A, RPL27AP, RPL36AL, RPS15, RPS18,
RPS19, RPS24, RPS6, RPS6KA6, RRAS2, RRM1, RRM2, RUNX3, RUVBL1, RXRB, RYR3, SALL1, SALL2, SAP30, SCAMP5, SCNN1A, SCNN1G, SCTR, SEMA6A, SERPINE1, SET, SFRP1, SFRP5, SHH, SHOX,
SHOX2, SIM2, SIRT1, SIRT2, SIX1, SIX2, SIX3, SIX6, SKIL, SKP2, SLBP, SLC13A3, SLC16A1, SLC19A1, SLC1A2, SLC1A4, SLC26A4, SLC29A1, SLC2A4, SLC30A3, SLC30A4, SLC38A10, SLC4A2, SLC5A6, SLC6A1,
SLC6A3, SLC6A5, SLC6A8, SLC9A2, SLC9A3, SLIT1, SLIT2, SMARCA4, SMS, SNORA3A, SNORA67, SNORA70, SNORD14E, SNORD33, SNORD35A, SNRPA, SNURF, SORL1, SOX10, SOX11, SOX14, SOX2, SOX4, SOX9, SPAG6,
SPAG9, SPHAR, SPIB, SPN, SPO11, SPON1, SPRY4, SPTSSA, SQSTM1, SRD5A1, SRD5A2, SRF, SRM, SRRD, SRSF4, SRSF7, SSB, SSBP1, SSRP1, SSTR1, SSTR2, STAG1, STAG2, STAT1, STAT3,
STAT6, STMN1, STMN2, SUPT5H, SV2B, SYNGR2, SYNGR3, TAF1, TAF12, TAF2, TAL1, TALDO1, TARDBP, TBPL1, TBR1, TBX1, TBX19, TBX2, TBX21, TBX3, TBX5, TCF12, TCF20, TCIRG1, TEAD4,
TENT4A, TERF1, TERT, TFAM, TFAP2C, TFDP1, TFDP2, TFIP11, TFRC, TGFB1, TGFB3, TGIF2, THBD, THBS2, TIA1, TK1, TK2, TLE1, TLE3, TLL1, TMEFF1, TMOD2, TMPO, TNFRSF8, TNNT1,
TOP1, TOP2A, TOP2B, TOP3A, TOP3B, TOP3BP1, TP73, TPD52L1, TPM2, TRADD, TREX1, TRH, TRIM22, TRIM36, TRIM9, TRIP13, TRPC5, TRRAP, TSC2, TTK, TTN, TTYH1, TUBG1, TXN, TYMP,
TYMS, UBA1, UBA52, UBE2C, UBE2D3, UBE2I, UCN, UCP1, UCP3, UGP2, UNC5C, UNG, UROD, USP7, USP9X, UTF1, VAMP2, VARS2, VAX2, VDR, VHL, VSNL1, VSX1, WDR12, WEE1,
WNT1, WNT10B, WNT11, WNT16, WNT2, WNT6, WNT7A, WRAP73, WT1, ZEB2, ZFP36L1, ZFP36L2, ZIC1, ZIC3, ZIC4, ZNF146, ZNF195, ZNF267, ZNRD2, ZW10, ZWINT

Gene set: 19808871-TableS3
Study: PMID:19808871
Link: http://genesigdb.org/genesigdb/signaturedetail.jsp?signatureId=19808871-TableS3
